GO term: positive regulation of cellular response to insulin stimulus
Species: Canis lupus familiaris
Database: Gene Ontology annotations
Description: Any process that activates or increases the frequency, rate or extent of cellular response to insulin stimulus.
Identifier: GO:1900078
Synonyms: up regulation of cellular response to insulin stimulus; up-regulation of cellular response to insulin stimulus; upregulation of cellular response to insulin stimulus
Parent terms: is a positive regulation of cellular process; is a positive regulation of response to stimulus; is a regulation of cellular response to insulin stimulus
Regulates: positively regulates cellular response to insulin stimulus
Child terms with annotated genes: positive regulation of insulin receptor signaling pathway (10)
Aspect: biological process
Evidence codes: IEA electronic annotation

Genes annotated directly (1):
- ECHDC3 (enoyl-CoA hydratase domain containing 3): involved in, IEA

Further genes annotated to more specific terms (10):
- INS (insulin)
- NR1H4 (nuclear receptor subfamily 1 group H member 4)
- ERFE (erythroferrone)
- SORL1 (sortilin related receptor 1)
- C1QTNF12 (C1q and TNF related 12)
- IGF2 (insulin like growth factor 2)
- PTPN1 (protein tyrosine phosphatase non-receptor type 1)
- CTSD (cathepsin D)
- IRS1 (insulin receptor substrate 1)
- ZBTB7B (zinc finger and BTB domain containing 7B)
